hemorrhagic cystitis
Rattus norvegicus, Alliance of Genome Resources disease annotations

A cystitis that is characterized by dysuria, hematuria and hemorrhage located in the lower urinary tract.

Identifier: DOID:0050859
Parent terms: is a cystitis
Evidence codes: IEP expression pattern

Associated genes (1):
- Gsr (glutathione-disulfide reductase): marker, IEP PMID:19107871
